Phyllodes Tumor
Rattus norvegicus, Rat Genome Database disease ontology annotations

A type of connective tissue neoplasm typically arising from intralobular stroma of the breast. It is characterized by the rapid enlargement of an asymmetric firm mobile mass. Histologically, its leaf-like stromal clefts are lined by EPITHELIAL CELLS. Rare phyllodes tumor of the prostate is also known.

Identifier: DOID:9004240
Synonyms: cystosarcoma phyllodes; cystosarcoma phylloides; phyllodes tumors
Parent terms: is a sarcoma
Child terms with annotated genes: prostate malignant phyllodes tumor (1)
Evidence codes: ISO sequence orthology

Genes annotated directly (17):
- Setd2 (SET domain containing 2, histone lysine methyltransferase): ISO from CTD PMID:26437033
- Erbb4 (erb-b2 receptor tyrosine kinase 4): disease progression, ISO PMID:11206334
- Kmt2d (lysine methyltransferase 2D): ISO from CTD PMID:26437033
- Kit (KIT proto-oncogene receptor tyrosine kinase): severity, ISO PMID:15044924
- Med12 (mediator complex subunit 12): ISO from CTD PMID:26437033
- Ctnnb1 (catenin beta 1): ISO PMID:12898599
- Rara (retinoic acid receptor, alpha): ISO from CTD PMID:26437033
- Nos3 (nitric oxide synthase 3): ISO PMID:15917410
- Tp53 (tumor protein p53): disease progression, ISO PMID:16889904
- Tfrc (transferrin receptor): ISO PMID:2174150
- Hif1a (hypoxia inducible factor 1 subunit alpha): severity, ISO PMID:16168127
- Erbb3 (erb-b2 receptor tyrosine kinase 3): disease progression, ISO PMID:11206334
- Flna (filamin A): ISO from CTD PMID:26437033
- Egfr (epidermal growth factor receptor): disease progression, ISO PMID:11206334
- Cdkn1a (cyclin-dependent kinase inhibitor 1A): severity, ISO PMID:17090194
- Rb1 (RB transcriptional corepressor 1): severity, ISO PMID:15981808
- Pcna (proliferating cell nuclear antigen): disease progression, ISO PMID:10374321

Further genes annotated to more specific terms (1):
- Klk1c10 (kallikrein 1-related peptidase C10)
